Organism: Homo sapiens
Source: KEA3, STRING.bind library
Content: physical partners from STRING

Interacting proteins (76):
A1BG-AS1 AGGF1 AGK AGTRAP AKAP9 AP3B1 ARAF ATG7 BCL2L11 BDNF BIRC6 BRAF CASK CLCN6 CNKSR1 CNKSR2 CNKSR3 CSNK2A1 CSNK2A2 CSNK2A3 CSNK2B DLG5 ESRP1 FAM114A2 FAM131B
FN1 FXR1 GRID2IP HRAS IGDCC3 IPCEF1 KDM7A KIAA1549 KIF16B KRAS KSR1 LMNA LNX1 LSP1 MAGI3 MAP2K1 MAP2K2 MAP2K5 MAPK1 MAPK3 MARK3 MARK4 MPRIP NRAS PAPSS1
PATJ PDZD2 PLK5 PPP2CA PPP2CB QKI RAF1 RAP1A RAP1B RRAS2 SAMD12 SFN SGK3 SND1 SPRY2 TENT4A TNR TRAK1 TRIM24 YWHAB YWHAE YWHAG YWHAH YWHAQ YWHAZ
ZC3HAV1

Kinase: KSR2 (kinase suppressor of ras 2)
